Gene list: Mitochondrial complex V deficiency
Species: Homo sapiens
Database: Enrichr library Rare Diseases AutoRIF Gene Lists
Set type: genes associated with a disease
Resource: https://amp.pharm.mssm.edu/geneshot/

Genes (50):
RYR3, OMA1, PGC, TMEM70, CARS2, PPARGC1A, CHCHD10, SCO1, PEX5, MOS, RYR2, RHO, H2AX, NARS2, POLG, FIS1, COIL, ATPAF2, SUCLG1, OPA1, TIMM50, COQ2, ATP5F1E, CA1, CA2,
NDUFA9, PRKN, PTEN, WARS2, MTFMT, AARS2, CASP3, MFN1, ATP5F1A, SCO2, SIRT3, TFAM, LDLR, MFN2, RYR1, SLC25A1, MT-ATP8, SURF1, MYC, MT-ND3, CIC, MT-ATP6, ATP5F1D, NDUFS4, SUCLA2
